negative regulation of gene expression, epigenetic
Gallus gallus, Gene Ontology annotations

An epigenetic process that silences gene expression at specific genomic regions through chromatin remodeling either by modifying higher order chromatin fiber structure, nucleosomal histones, or the cytosine DNA methylation.

Identifier: GO:0045814
Synonyms: down regulation of gene expression, epigenetic; down-regulation of gene expression, epigenetic; downregulation of gene expression, epigenetic
Parent terms: is a negative regulation of gene expression; is a epigenetic regulation of gene expression
Child terms with annotated genes: heterochromatin formation (85); negative regulation of gene expression via chromosomal CpG island methylation (5)
Aspect: biological process
Evidence codes: IBA biological aspect of ancestor; IEA electronic annotation; ISS sequence or structural similarity

Genes annotated directly (8):
- BMI1 (BMI1 proto-oncogene, polycomb ring finger): involved in, ISS
- CHEK1 (checkpoint kinase 1): involved in, ISS
- MTF2 (metal response element binding transcription factor 2): involved in, IBA
- PHF19 (PHD finger protein 19): involved in, IBA; IEA
- PPHLN1 (periphilin 1): involved in, IBA; IEA
- PPM1D (protein phosphatase, Mg2+/Mn2+ dependent 1D): involved in, IBA; IEA
- SMYD5 (SMYD family member 5): involved in, IBA; IEA; ISS
- TASOR (transcription activation suppressor): involved in, IEA; IBA

Genes annotated directly: involved in, IEA (15):
CREBZF, DOT1L, HDAC1, HDAC9, LHX2, MACROH2A2, MPHOSPH8, MTA1, N6AMT1, PCID2, RIF1, SAMD7, TASOR2, TFAP2C, TRIM37

Further genes annotated to more specific terms (77):
- A0A8V0XAB0
- A0A8V0YF45
- A0A8V0YH91
- A0A8V0YLZ9
- A0A8V0YVZ5
- A0A8V0YYC6
- ARB2A (ARB2 cotranscriptional regulator A)
- ATF7IP (activating transcription factor 7 interacting protein)
- ATRX (ATRX, chromatin remodeler)
- BAHD1 (bromo adjacent homology domain containing 1)
- BAP1 (BRCA1 associated protein 1)
- BAZ2A (bromodomain adjacent to zinc finger domain 2A)
- BAZ2B (bromodomain adjacent to zinc finger domain 2B)
- BEND3 (BEN domain containing 3)
- CBX1 (chromobox 1)
- CBX3 (chromobox 3)
- CBX5 (chromobox 5)
- DNMT1 (DNA methyltransferase 1)
- DNMT3A (DNA methyltransferase 3 alpha)
- EED (embryonic ectoderm development)
- EZH1 (enhancer of zeste 1 polycomb repressive complex 2 subunit)
- F1P5G5
- FAM172BP (family with sequence similarity 172 member B, pseudogene)
- FKBP6 (FK506 binding protein 6)
- G2E3 (G2/M-phase specific E3 ubiquitin protein ligase)
- H1-0 (H1.0 H5 linker histone)
- H2A2BL (H2A histone 2BL)
- H2AC39 (H2A clustered histone 39)
- H2AFB2 (H2A histone FB2)
- H2AFYMACROH2A1 (macroH2A.1 histone)
- H2AX (H2A.X variant histone)
- H2AZ1 (H2A.Z variant histone 1)
- H2AZ2 (H2A.Z variant histone 2)
- HAT1 (histone acetyltransferase 1)
- HDAC2 (histone deacetylase 2)
- HDAC8 (histone deacetylase 8)
- HNRNPU (heterogeneous nuclear ribonucleoprotein U)
- JARID2 (jumonji and AT-rich interaction domain containing 2)
- KDM5A (lysine (K)-specific demethylase 5A)
- KMT2D (lysine methyltransferase 2D)
- KMT5A (lysine methyltransferase 5A)
- LMNA (lamin A/C)
- LMNAL (lamin A/C like)
- LMNB1 (lamin B1)
- LMNB2 (lamin B2)
- MAEL (maelstrom spermatogenic transposon silencer)
- MBD2 (methyl-CpG binding domain protein 2)
- MBD3 (methyl-CpG binding domain protein 3)
- MORC1 (MORC family CW-type zinc finger 1)
- NRDE2 (NRDE-2, necessary for RNA interference, domain containing)
- P02263
- P35062
- PIWIL1 (piwi like RNA-mediated gene silencing 1)
- RB1 (RB transcriptional corepressor 1)
- RSF1 (remodeling and spacing factor 1)
- SETDB1 (SET domain bifurcated histone lysine methyltransferase 1)
- SIN3A (SIN3 transcription regulator family member A)
- SIRT1 (sirtuin 1)
- SIRT2 (sirtuin 2)
- SMARCA1 (SWI/SNF related, matrix associated, actin dependent regulator of chromatin, subfamily a, member 1)
- SMARCA2 (SWI/SNF related, matrix associated, actin dependent regulator of chromatin, subfamily a, member 2)
- SMARCA4 (SWI/SNF related, matrix associated, actin dependent regulator of chromatin, subfamily a, member 4)
- SMARCA5 (SWI/SNF related, matrix associated, actin dependent regulator of chromatin, subfamily a, member 5)
- SMARCAD1 (SWI/SNF-related, matrix-associated actin-dependent regulator of chromatin, subfamily a, containing DEAD/H box 1)
- SPTY2D1 (SPT2 chromatin protein domain containing 1)
- SUV39H2 (suppressor of variegation 3-9 homolog 2)
- SUZ12 (SUZ12 polycomb repressive complex 2 subunit)
- TDRD1 (tudor domain containing 1)
- TDRD3 (tudor domain containing 3)
- TDRD5 (tudor domain containing 5)
- TDRD9 (tudor domain containing 9)
- TNRC18 (trinucleotide repeat containing 18)
- TRIM28 (tripartite motif containing 28)
- UBR5 (ubiquitin protein ligase E3 component n-recognin 5)
- UHRF1 (ubiquitin like with PHD and ring finger domains 1)
- UHRF2 (ubiquitin like with PHD and ring finger domains 2)
- ZNFX1 (zinc finger NFX1-type containing 1)
